P2Y purinoceptor 13 (P2RY13)
Therapeutic Target Database, literature-reported target

Gene: P2RY13
Synonyms: P2Y13; GPR94; GPR86; G-protein coupled receptor 94; G-protein coupled receptor 86; FKSG77
Function: Receptor for ADP. Coupled to G(i)-proteins. May play a role in hematopoiesis and the immune system.

Drugs by highest clinical status
Investigative: MRS2211 (antagonist); [33P]2MeSADP (agonist); MRS2603 (antagonist); 2MeSAMP (antagonist); PPADS (antagonist); 2MeSADP (agonist); ATPgammaS (agonist); 2MeSATP (agonist); adenosine diphosphate (agonist)
